Organism: Homo sapiens
Source: Enrichr library DSigDB
Set type: genes related to a drug: targets, kinase assay hits, perturbation signatures and literature links
Resource: http://tanlab.ucdenver.edu/DSigDB/DSigDBv1.0/

Genes (97):
- AATF (apoptosis antagonizing transcription factor)
- ABCA1 (ATP binding cassette subfamily A member 1)
- ACHE (acetylcholinesterase (Yt blood group))
- ACKR5 (atypical chemokine receptor 5)
- AHR (aryl hydrocarbon receptor)
- AKR1C4 (aldo-keto reductase family 1 member C4)
- ALB (albumin)
- ALDH1A1 (aldehyde dehydrogenase 1 family member A1)
- ALOX15 (arachidonate 15-lipoxygenase)
- AR (androgen receptor)
- ATP8A2 (ATPase phospholipid transporting 8A2)
- AURKB (aurora kinase B)
- BBS9 (Bardet-Biedl syndrome 9)
- BCL2 (BCL2 apoptosis regulator)
- BCL2L1 (BCL2 like 1)
- BRCA1 (BRCA1 DNA repair associated)
- CASP3 (caspase 3)
- CASP8 (caspase 8)
- CASP9 (caspase 9)
- CBX8 (chromobox 8)
- CDK1 (cyclin dependent kinase 1)
- CDT1 (chromatin licensing and DNA replication factor 1)
- CLK3 (CDC like kinase 3)
- CYBB (cytochrome b-245 beta chain)
- CYCS (cytochrome c, somatic)
- CYGB (cytoglobin)
- CYP1A2 (cytochrome P450 family 1 subfamily A member 2)
- CYP2C19 (cytochrome P450 family 2 subfamily C member 19)
- CYP2C8 (cytochrome P450 family 2 subfamily C member 8)
- CYP3A4 (cytochrome P450 family 3 subfamily A member 4)
- EPHB2 (EPH receptor B2)
- ESR1 (estrogen receptor 1)
- GEM (GTP binding protein overexpressed in skeletal muscle)
- GLI2 (GLI family zinc finger 2)
- GNAI1 (G protein subunit alpha i1)
- GPX1 (glutathione peroxidase 1)
- GSK3B (glycogen synthase kinase 3 beta)
- HEBP1 (heme binding protein 1)
- HIF1A (hypoxia inducible factor 1 subunit alpha)
- HPGD (15-hydroxyprostaglandin dehydrogenase)
- HSD17B10 (hydroxysteroid 17-beta dehydrogenase 10)
- ICAM1 (intercellular adhesion molecule 1)
- IL1B (interleukin 1 beta)
- IL6 (interleukin 6)
- INS (insulin)
- ISYNA1 (inositol-3-phosphate synthase 1)
- KDM4E (lysine demethylase 4E)
- LCN1 (lipocalin 1)
- MAPK3 (mitogen-activated protein kinase 3)
- MAPT (microtubule associated protein tau)
- MCL1 (MCL1 apoptosis regulator, BCL2 family member)
- MMP9 (matrix metallopeptidase 9)
- NFE2L2 (NFE2 like bZIP transcription factor 2)
- NFKB2 (nuclear factor kappa B subunit 2)
- NPSR1 (neuropeptide S receptor 1)
- NR0B1 (nuclear receptor subfamily 0 group B member 1)
- NR1H4 (nuclear receptor subfamily 1 group H member 4)
- NR1I2 (nuclear receptor subfamily 1 group I member 2)
- NR3C1 (nuclear receptor subfamily 3 group C member 1)
- NSG1 (neuronal vesicle trafficking associated 1)
- OPTN (optineurin)
- PARP2 (poly(ADP-ribose) polymerase 2)
- PCNA (proliferating cell nuclear antigen)
- PGP (phosphoglycolate phosphatase)
- PIM1 (Pim-1 proto-oncogene, serine/threonine kinase)
- PIM2 (Pim-2 proto-oncogene, serine/threonine kinase)
- POLD4 (DNA polymerase delta 4, accessory subunit)
- POLK (DNA polymerase kappa)
- PPARD (peroxisome proliferator activated receptor delta)
- PPARG (peroxisome proliferator activated receptor gamma)
- PRKN (parkin RBR E3 ubiquitin protein ligase)
- PRRT2 (proline rich transmembrane protein 2)
- PTK2B (protein tyrosine kinase 2 beta)
- PTPN1 (protein tyrosine phosphatase non-receptor type 1)
- REXO1L1P (REXO1 like 1, pseudogene)
- RGS12 (regulator of G protein signaling 12)
- RNASEH2A (ribonuclease H2 subunit A)
- ROS1 (ROS proto-oncogene 1, receptor tyrosine kinase)
- SENP6 (SUMO specific peptidase 6)
- SENP7 (SUMO specific peptidase 7)
- SENP8 (SUMO peptidase family member, NEDD8 specific)
- SLC7A1 (solute carrier family 7 member 1)
- SMN1 (survival of motor neuron 1, telomeric)
- SMN2 (survival of motor neuron 2, centromeric)
- STAT3 (signal transducer and activator of transcription 3)
- STK16 (serine/threonine kinase 16)
- TAOK1 (TAO kinase 1)
- TCOF1 (treacle ribosome biogenesis factor 1)
- TDP1 (tyrosyl-DNA phosphodiesterase 1)
- TNF (tumor necrosis factor)
- TNFRSF10B (TNF receptor superfamily member 10b)
- TP53 (tumor protein p53)
- TYR (tyrosinase)
- VCAM1 (vascular cell adhesion molecule 1)
- VDR (vitamin D receptor)
- VEGFA (vascular endothelial growth factor A)
- XDH (xanthine dehydrogenase)

Gene list: apigenin BOSS
